Organism: Homo sapiens
Source: Enrichr library Jensen COMPARTMENTS
Set type: proteins located in a subcellular compartment
Resource: http://compartments.jensenlab.org/

Genes (181):
45S, ADH1B, ADH4, ANGEL2, ASCL2, ASF1A, ASF1B, ATAD2, ATAD5, ATF7IP, ATRX, BTG1, BTG2, BTG3, BTG4, CBX5, CBX8, CD4, CDAN1, CDH3, CFAP410, CHAF1A, CHAF1B, CHEK1, CHEK2,
CIAO1, CLDN8, CNOT1, CNOT10, CNOT11, CNOT2, CNOT3, CNOT4, CNOT6, CNOT6L, CNOT7, CNOT8, CNOT9, CPEB3, CSF2, CUTA, DCAF1, DCAF4, DDAH1, DEDD, DMC1, E2F2, E2F5, EDC3, EIF4ENIF1,
EIF4G1, EIF6, EIPR1, ELP3, EMSY, ERCC5, ETV3, EXOSC9, FAM111A, FBXO43, GABBR1, H2AC15, H2AC17, H2AC18, H2AC20, H2AX, H2BC21, H3C1, H3C10, H3C11, H3C12, H3C2, H3C3, H3C4, H3C6,
H3C7, H3C8, H4C1, H4C11, H4C12, H4C13, H4C14, H4C15, H4C16, H4C2, H4C3, H4C4, H4C5, H4C6, H4C8, H4C9, HAT1, HDAC2, HELLS, HJURP, HOXB9, IL2, IPO4, KAT2A, LIN52,
LIN54, MBD1, MED6, MEX3C, MSI1, MSX2, NAP1L1, NAP1L4, NASP, NCOA4, NME1-NME2, NOCT, PABPC1, PAPOLG, PARN, PATL1, PDIA6, PERP, PGK2, PHLDA1, PHLDA2, PIWIL1, PIWIL4, POLR2J, PRMT1,
QRSL1, RAD52, RAD54B, RAD54L, RBBP4, RBBP7, RC3H1, RC3H2, REEP5, REXO4, RFLNA, RNASE1, RNF2, RNR2, RNR3, RNR4, RPL3, RPS20, RRAGC, SCARF2, SDCBP, SETDB1, SH3GL1, SIRT1, SIRT2,
SLBP, SLC6A7, SMARCA5, STIP1, STRADB, SULT1A1, SULT1A2, SUMO2, SUPT6H, SUV39H1, TAF3, TBL1XR1, TBP, TBXT, TCF3, TENT2, TNRC6A, TNRC6C, TOB1, TOB2, TOE1, TP53BP2, TRIAP1, UMPS, WDR1,
XAF1, XRN1, YTHDC1, YTHDF2, ZFP36, ZFYVE9

Set: CAF-1 complex
